Organism: Rattus norvegicus
Source: Gene Ontology annotations
Aspect: cellular component
Evidence codes: IDA direct assay; ISO sequence orthology

Genes annotated directly (1):
- Ogt (O-linked N-acetylglucosamine (GlcNAc) transferase): part of, IDA PMID:10542233; ISO

GO term: protein N-acetylglucosaminyltransferase complex
A protein complex capable of protein N-acetylglucosaminyltransferase activity, the addition of nucleotide-activated sugars onto the polypeptide according to reaction: UDP-N-acetyl-D-glucosamine + protein = UDP + 4-N-(N-acetyl-D-glucosaminyl)-protein. The complex has different compositions in different species: In mammals it is often a homotrimer, in bacteria a heterotetramer of 2 different subunits.
Identifier: GO:0017122
Synonyms: O-GlcNAc transferase complex; UDP-N-acetylglucosamine-peptide N-acetylglucosaminyltransferase
Parent terms: is a intracellular protein-containing complex; is a transferase complex
